Organism: Macaca mulatta
Source: Gene Ontology annotations
Aspect: molecular function
Evidence codes: IBA biological aspect of ancestor; IEA electronic annotation

Genes annotated directly (1):
- MTFMT: enables, IBA; IEA

GO term: methionyl-tRNA formyltransferase activity
Catalysis of the reaction: 10-formyltetrahydrofolate + L-methionyl-tRNA + H2O = tetrahydrofolate + N-formylmethionyl-tRNA.
Identifier: GO:0004479
Parent terms: is a hydroxymethyl-, formyl- and related transferase activity; is a catalytic activity, acting on a tRNA
